Organism: Homo sapiens
Source: MSigDB 2026.2.Hs, GO biological process

Members (7):
RB1, PPARA, PRKAA1, CFLAR, MIR675, KRT8, PRKAA2

Gene list: GOBP_REGULATION_OF_HEPATOCYTE_APOPTOTIC_PROCESS
regulation of hepatocyte apoptotic process
Exact source: GO:1903943
